# Sulfamethoxazole

Organism: Homo sapiens
Source: Harmonizome dataset CTD Gene-Chemical Interactions
Set type: chemical
Association: gene-chemical associations by manual literature curation
Measurement: association by literature curation

An isoxazole (1,2-oxazole) compound having a methyl substituent at the 5-position and a 4-aminobenzenesulfonamido group at the 3-position. (Chemical Entities of Biological Interest Ontology, CHEBI_9332)

Genes (7):
- ABCB11 (ATP binding cassette subfamily B member 11)
- ALB (albumin)
- CXCL8 (C-X-C motif chemokine ligand 8)
- GSTP1 (glutathione S-transferase pi 1)
- IFNG (interferon gamma)
- IL5 (interleukin 5)
- NAT2 (N-acetyltransferase 2)

Link: http://ctdbase.org/detail.go?type=chem&acc=D013420
